cyclohydrolase activity
Schizosaccharomyces pombe, Gene Ontology annotations

Catalysis of the hydrolysis of any non-peptide carbon-nitrogen bond in a cyclic amidine, a compound of the form R-C(=NH)-NH2, in a reaction that involves the opening of a ring.

Identifier: GO:0019238
Parent terms: is a hydrolase activity, acting on carbon-nitrogen (but not peptide) bonds, in cyclic amidines
Child terms with annotated genes: GTP cyclohydrolase activity (3); IMP cyclohydrolase activity (1); methenyltetrahydrofolate cyclohydrolase activity (2); phosphoribosyl-AMP cyclohydrolase activity (1)
Aspect: molecular function
Evidence codes: IBA biological aspect of ancestor

Genes annotated directly (1):
- rib1 (GTP cyclohydrolase): enables, IBA

Further genes annotated to more specific terms (6):
urg1, ade10, fol2, ade9, thf1, his7
